# LINC01137

Organism: Homo sapiens
Source: Enrichr library lncHUB lncRNA Co-Expression
Set type: genes whose expression correlates most with the named gene across public RNA-seq samples
Resource: https://amp.pharm.mssm.edu/lnchub/

Genes (100):
- ADPRM (ADP-ribose/CDP-alcohol diphosphatase, manganese dependent)
- AGTRAP (angiotensin II receptor associated protein)
- AP2S1 (adaptor related protein complex 2 subunit sigma 1)
- APRT (adenine phosphoribosyltransferase)
- AURKAIP1 (aurora kinase A interacting protein 1)
- BAIAP2 (BAR/IMD domain containing adaptor protein 2)
- BLVRB (biliverdin reductase B)
- BRMS1 (BRMS1 transcriptional repressor and anoikis regulator)
- C1orf50 (chromosome 1 open reading frame 50)
- CENPX (centromere protein X)
- CHCHD1 (coiled-coil-helix-coiled-coil-helix domain containing 1)
- CHCHD5 (coiled-coil-helix-coiled-coil-helix domain containing 5)
- CHRNA2 (cholinergic receptor nicotinic alpha 2 subunit)
- CIB1 (calcium and integrin binding 1)
- COQ6 (coenzyme Q6, monooxygenase)
- DCXR (dicarbonyl and L-xylulose reductase)
- DHRS7 (dehydrogenase/reductase 7)
- EDF1 (endothelial differentiation related factor 1)
- EIF4EBP3 (eukaryotic translation initiation factor 4E binding protein 3)
- FAAH (fatty acid amide hydrolase)
- FAM174C (family with sequence similarity 174 member C)
- FBXL8 (F-box and leucine rich repeat protein 8)
- FKBP2 (FKBP prolyl isomerase 2)
- GCAT (glycine C-acetyltransferase)
- GDPGP1 (GDP-D-glucose phosphorylase 1)
- GLRX2 (glutaredoxin 2)
- GMPPA (GDP-mannose pyrophosphorylase A)
- GSTZ1 (glutathione S-transferase zeta 1)
- H2AC18 (H2A clustered histone 18)
- H2AC19 (H2A clustered histone 19)
- H2AJ (H2A.J histone)
- HSCB (HscB mitochondrial iron-sulfur cluster cochaperone)
- IL17RC (interleukin 17 receptor C)
- JMJD8 (jumonji domain containing 8)
- KLK3 (kallikrein related peptidase 3)
- LAMTOR2 (late endosomal/lysosomal adaptor, MAPK and MTOR activator 2)
- LBHD1 (LBH domain containing 1)
- LENG9 (leukocyte receptor cluster member 9)
- LSMEM2 (leucine rich single-pass membrane protein 2)
- MESP1 (mesoderm posterior bHLH transcription factor 1)
- MMAB (metabolism of cobalamin associated B)
- MPG (N-methylpurine DNA glycosylase)
- MRPL20 (mitochondrial ribosomal protein L20)
- MRPL27 (mitochondrial ribosomal protein L27)
- MRPL41 (mitochondrial ribosomal protein L41)
- MRPL53 (mitochondrial ribosomal protein L53)
- MRPL54 (mitochondrial ribosomal protein L54)
- MYDGF (myeloid derived growth factor)
- NANS (N-acetylneuraminate synthase)
- NDUFB10 (NADH:ubiquinone oxidoreductase subunit B10)
- NME3 (NME/NM23 nucleoside diphosphate kinase 3)
- NMRAL1 (NmrA like redox sensor 1)
- NSMCE1 (NSE1 component of SMC5/6 complex)
- NUDT22 (nudix hydrolase 22)
- NUDT8 (nudix hydrolase 8)
- OAZ3 (ornithine decarboxylase antizyme 3)
- ORMDL2 (ORMDL sphingolipid biosynthesis regulator 2)
- PAOX (polyamine oxidase)
- PHLDB3 (pleckstrin homology like domain family B member 3)
- PICK1 (protein interacting with PRKCA 1)
- PMVK (phosphomevalonate kinase)
- POLD4 (DNA polymerase delta 4, accessory subunit)
- PYM1 (PYM1 exon junction complex associated factor)
- RABEP2 (rabaptin, RAB GTPase binding effector protein 2)
- RER1 (retention in endoplasmic reticulum sorting receptor 1)
- RHOD (ras homolog family member D)
- RPP25L (ribonuclease P/MRP subunit p25 like)
- RPS19BP1 (ribosomal protein S19 binding protein 1)
- SIL1 (SIL1 nucleotide exchange factor)
- SMCO4 (single-pass membrane protein with coiled-coil domains 4)
- SMS (spermine synthase)
- SPDEF (SAM pointed domain containing ETS transcription factor)
- SPR (sepiapterin reductase)
- STAP2 (signal transducing adaptor family member 2)
- STEAP1 (STEAP family member 1)
- STUB1 (STIP1 homology and U-box containing protein 1)
- STX5 (syntaxin 5)
- SURF1 (SURF1 cytochrome c oxidase assembly factor)
- SWI5 (SWI5 homologous recombination repair protein)
- SYCE1L (synaptonemal complex central element protein 1 like)
- SYTL1 (synaptotagmin like 1)
- TEN1 (TEN1 subunit of CST complex)
- TMED3 (transmembrane p24 trafficking protein 3)
- TMEM134 (transmembrane protein 134)
- TMEM141 (transmembrane protein 141)
- TMEM208 (transmembrane protein 208)
- TMEM219 (transmembrane protein 219)
- TMEM256 (transmembrane protein 256)
- TMEM79 (transmembrane protein 79)
- TRADD (TNFRSF1A associated via death domain)
- TREX1 (three prime repair exonuclease 1)
- TRPM4 (transient receptor potential cation channel subfamily M member 4)
- TSR3 (TSR3 ribosome maturation factor)
- TXNRD2 (thioredoxin reductase 2)
- UQCC3 (ubiquinol-cytochrome c reductase complex assembly factor 3)
- UQCRQ (ubiquinol-cytochrome c reductase complex III subunit VII)
- YBEY (ybeY metalloendoribonuclease)
- YIPF1 (Yip1 domain family member 1)
- ZNF524 (zinc finger protein 524)
- ZNF593 (zinc finger protein 593)
